Organism: Homo sapiens
Source: Harmonizome dataset GO Biological Process Annotations 2023
Set type: biological process
Association: gene-biological process associations from curated gene annotations
Measurement: association by literature curation

Genes (18):
- CDKN2D (cyclin dependent kinase inhibitor 2D)
- HROB (homologous recombination factor with OB-fold)
- POLA1 (DNA polymerase alpha 1, catalytic subunit)
- POLD1 (DNA polymerase delta 1, catalytic subunit)
- POLD2 (DNA polymerase delta 2, accessory subunit)
- POLD3 (DNA polymerase delta 3, accessory subunit)
- POLDIP2 (DNA polymerase delta interacting protein 2)
- POLE (DNA polymerase epsilon, catalytic subunit)
- POLH (DNA polymerase eta)
- POLL (DNA polymerase lambda)
- RFC3 (replication factor C subunit 3)
- RRM1 (ribonucleotide reductase catalytic subunit M1)
- RRM2B (ribonucleotide reductase regulatory TP53 inducible subunit M2B)
- SIRT1 (sirtuin 1)
- TERT (telomerase reverse transcriptase)
- TYMS (thymidylate synthetase)
- WRN (WRN RecQ like helicase)
- WRNIP1 (WRN helicase interacting protein 1)

Gene list: DNA biosynthetic process
The cellular DNA metabolic process resulting in the formation of DNA, deoxyribonucleic acid, one of the two main types of nucleic acid, consisting of a long unbranched macromolecule formed from one or two strands of linked deoxyribonucleotides, the 3'-phosphate group of each constituent deoxyribonucleotide being joined in 3',5'-phosphodiester linkage to the 5'-hydroxyl group of the deoxyribose moiety of the next one. (Gene Ontology, GO_0071897)
Link: http://amigo.geneontology.org/amigo/term/GO_0071897
